# dolichyl pyrophosphate Man9GlcNAc2 alpha-1,3-glucosyltransferase activity

Organism: Rattus norvegicus
Source: Gene Ontology annotations
Aspect: molecular function
Evidence codes: IBA biological aspect of ancestor; IEA electronic annotation; ISO sequence orthology; ISS sequence or structural similarity

Catalysis of the addition of the first glucose residue to the lipid-linked oligosaccharide precursor for N-linked glycosylation; the transfer of glucose from dolichyl phosphate glucose (Dol-P-Glc) on to the lipid-linked oligosaccharide Man(9)GlcNAc(2)-PP-Dol.

Genes annotated directly (1):
- Alg6 (ALG6, alpha-1,3-glucosyltransferase): enables, IEA; ISS; IBA; ISO

Identifier: GO:0042281
Synonyms: dolichyl-P-Glc:Man9GlcNAc2-PP-dolichyl glucosyltransferase activity
Parent terms: is a dolichyl-phosphate-glucose-glycolipid alpha-glucosyltransferase activity
